Relations of Homo sapiens MIRLET7B in curated interaction databases, through Pathway Commons

MIRLET7B interacts with ADARB1 (BioGRID) [PMID 28431233]; AGO2 (BioGRID) [PMID 24326307]; AIMP1 (BioGRID) [PMID 28431233]; AIMP2 (BioGRID) [PMID 28431233]; APOBEC3B (BioGRID) [PMID 28431233]; ATF1 (BioGRID) [PMID 28431233]; ATXN2L (BioGRID) [PMID 28431233]; C1QBP (BioGRID) [PMID 28431233]; CELF1 (BioGRID) [PMID 28431233]; CPSF1 (BioGRID) [PMID 28431233]; CPSF6 (BioGRID) [PMID 28431233]; CPSF7 (BioGRID) [PMID 28431233]; CRTAP (BioGRID) [PMID 28431233]; DARS1 (BioGRID) [PMID 28431233]; DDX1 (BioGRID) [PMID 28431233]; DDX21 (BioGRID) [PMID 28431233]; DDX23 (BioGRID) [PMID 28431233]; DDX3X (BioGRID) [PMID 28431233]; DDX3Y (BioGRID) [PMID 28431233]; DHX36 (BioGRID) [PMID 28431233]; DHX37 (BioGRID) [PMID 28431233]; EIF2AK2 (BioGRID) [PMID 28431233]; ELAVL1 (BioGRID) [PMID 24326307]; EPRS1 (BioGRID) [PMID 28431233]; ERAL1 (BioGRID) [PMID 28431233].
MIRLET7B interacts with ESRP1 (BioGRID) [PMID 28431233]; FAM98A (BioGRID) [PMID 28431233]; FIP1L1 (BioGRID) [PMID 28431233]; FUS (BioGRID) [PMID 28431233]; G3BP2 (BioGRID) [PMID 28431233]; GRSF1 (BioGRID) [PMID 28431233]; HNRNPA0 (BioGRID) [PMID 28431233]; HNRNPA1 (BioGRID) [PMID 28431233]; HNRNPA2B1 (BioGRID) [PMID 28431233]; HNRNPA3 (BioGRID) [PMID 28431233]; HNRNPF (BioGRID) [PMID 28431233]; HNRNPH1 (BioGRID) [PMID 28431233]; HNRNPH2 (BioGRID) [PMID 28431233]; HNRNPH3 (BioGRID) [PMID 28431233]; HNRNPK (BioGRID) [PMID 28431233]; HNRNPL (BioGRID) [PMID 28431233]; HNRNPM (BioGRID) [PMID 28431233]; HNRNPR (BioGRID) [PMID 28431233]; IARS1 (BioGRID) [PMID 28431233]; IGF2BP1 (BioGRID) [PMID 28431233]; IGF2BP2 (BioGRID) [PMID 28431233]; IGF2BP3 (BioGRID) [PMID 28431233]; KARS1 (BioGRID) [PMID 28431233]; KNOP1 (BioGRID) [PMID 28431233]; LARP7 (BioGRID) [PMID 28431233].
MIRLET7B interacts with LIN28A (BioGRID) [PMID 28431233]; LIN28B (BioGRID) [PMID 28431233]; LRPPRC (BioGRID) [PMID 28431233]; MARS1 (BioGRID) [PMID 28431233]; MATR3 (BioGRID) [PMID 28431233]; MSI2 (BioGRID) [PMID 28431233]; MYEF2 (BioGRID) [PMID 28431233]; NOL6 (BioGRID) [PMID 28431233]; NONO (BioGRID) [PMID 28431233]; NUDT16L1 (BioGRID) [PMID 28431233]; NUDT21 (BioGRID) [PMID 28431233]; NUFIP2 (BioGRID) [PMID 28431233]; P3H1 (BioGRID) [PMID 28431233]; PDCD11 (BioGRID) [PMID 28431233]; PGAM5 (BioGRID) [PMID 28431233]; PLOD1 (BioGRID) [PMID 28431233]; PTBP1 (BioGRID) [PMID 28431233]; PUF60 (BioGRID) [PMID 28431233]; PUM2 (BioGRID) [PMID 28431233]; PURA (BioGRID) [PMID 28431233]; QARS1 (BioGRID) [PMID 28431233]; RARS1 (BioGRID) [PMID 28431233]; RBFOX2 (BioGRID) [PMID 28431233]; RBM12B (BioGRID) [PMID 28431233]; RBM14 (BioGRID) [PMID 28431233].
MIRLET7B interacts with RBM14-RBM4 (BioGRID) [PMID 28431233]; RBM4 (BioGRID) [PMID 28431233]; RBM4B (BioGRID) [PMID 28431233]; RIGI (BioGRID) [PMID 32513696]; RTCA (BioGRID) [PMID 28431233]; RTCB (BioGRID) [PMID 28431233]; SF3A1 (BioGRID) [PMID 28431233]; SF3B1 (BioGRID) [PMID 28431233]; SF3B2 (BioGRID) [PMID 28431233]; SF3B3 (BioGRID) [PMID 28431233]; SFPQ (BioGRID) [PMID 28431233]; SPOUT1 (BioGRID) [PMID 28431233]; SYMPK (BioGRID) [PMID 28431233]; SYNCRIP (BioGRID) [PMID 28431233]; TAF15 (BioGRID) [PMID 28431233]; TENT2 (BioGRID) [PMID 28431233]; TRA2A (BioGRID) [PMID 28431233]; TRA2B (BioGRID) [PMID 28431233]; TUT7 (BioGRID) [PMID 28431233]; U2SURP (BioGRID) [PMID 28431233]; UPF1 (BioGRID) [PMID 28431233]; UTP20 (BioGRID) [PMID 28431233]; YBX1 (BioGRID) [PMID 28431233]; YBX2 (BioGRID) [PMID 28431233]; YBX3 (BioGRID) [PMID 28431233].
MIRLET7B interacts with ZFR (BioGRID) [PMID 28431233]; ZNF346 (BioGRID) [PMID 28431233].